Organism: Rattus norvegicus
Source: Gene Ontology annotations
Aspect: molecular function
Evidence codes: IEA electronic annotation; ISO sequence orthology; ISS sequence or structural similarity

Genes annotated directly (1):
- Jak2 (Janus kinase 2): enables, ISS; IEA; ISO

GO term: histone H3Y41 kinase activity
Catalysis of the reaction: histone H3-tyrosine (position 41) + ATP = histone H3-phosphotyrosine (position 41) + ADP. This reaction is the addition of a phosphate group to the tyrosine residue at position 41 of histone H3.
Identifier: GO:0035401
Synonyms: histone H3-Y41 kinase activity; histone kinase activity (H3-Y41 specific); histone tyrosine kinase activity (H3-Y41 specific); histone-tyrosine kinase activity (H3-Y41 specific)
Parent terms: is a protein tyrosine kinase activity; is a histone H3 kinase activity
